Organism: Homo sapiens
Source: Gene Ontology annotations
Aspect: cellular component
Evidence codes: IBA biological aspect of ancestor; IEA electronic annotation; ISS sequence or structural similarity

Genes annotated directly (5):
- ADGRV1 (adhesion G protein-coupled receptor V1): part of, ISS
- KIFAP3 (kinesin associated protein 3): located in, IEA
- RP2 (RP2 activator of ARL3 GTPase): is active in, IBA | located in, IEA
- USH2A (usherin): located in, IEA | part of, ISS
- WHRN (whirlin): located in, IEA | part of, ISS

GO term: periciliary membrane compartment
A plasma membrane region adjacent to the base of eukaryotic cilia and flagella that is enriched in endocytosis-associated proteins and vesicles and that appears to regulate ciliary membrane homeostasis.
Identifier: GO:1990075
Synonyms: PCMC
Parent terms: is a plasma membrane region
